CDH19
Homo sapiens, Enrichr library BioPlex 2017

Set type: proteins that physically interact with the named protein or belong to its complex
Resource: http://bioplex.hms.harvard.edu/

Genes (23):
- PML (PML nuclear body scaffold)
- MGA (MAX dimerization protein MGA)
- PRMT2IP (PRMT2 interacting protein)
- KLHDC3 (kelch domain containing 3)
- ZZZ3 (zinc finger ZZ-type containing 3)
- MBIP (MAP3K12 binding inhibitory protein 1)
- TADA2A (transcriptional adaptor 2A)
- DDX11 (DEAD/H-box helicase 11)
- FBXO45 (F-box protein 45)
- MARK1 (microtubule affinity regulating kinase 1)
- TADA3 (transcriptional adaptor 3)
- KAT14 (lysine acetyltransferase 14)
- YEATS2 (YEATS domain containing 2)
- MARK2 (microtubule affinity regulating kinase 2)
- MYCBP2 (MYC binding protein 2)
- MARK3 (microtubule affinity regulating kinase 3)
- L3MBTL2 (L3MBTL histone methyl-lysine binding protein 2)
- PUSL1 (pseudouridine synthase like 1)
- SETX (senataxin)
- NCAPG (non-SMC condensin I complex subunit G)
- UBB (ubiquitin B)
- TPP2 (tripeptidyl peptidase 2)
- TOP2A (DNA topoisomerase II alpha)
